Organism: Mus musculus
Source: Mouse Genome Informatics, Mammalian Phenotype annotations of single-gene genotypes

Genes whose perturbation gives this phenotype (1):
- Celf4 (CUGBP, Elav-like family member 4): Celf4<tm1a(EUCOMM)Wtsi>/Celf4<tm1a(EUCOMM)Wtsi>

Phenotype: absent basilar artery segment
absence of a portion of the basilar artery
Identifier: MP:0014004
Parent terms: is a abnormal basilar artery morphology
